Phenotype: Increased intervertebral space
Species: Homo sapiens
Database: Human Phenotype Ontology gene annotations
Description: An increase in the vertical distance between adjacent vertebral bodies, observed as an increase in the intervertebral disk space.
Identifier: HP:0030320
Parent terms: is a Abnormal intervertebral disk morphology

Genes with this phenotype in their diseases (6):
- SLC26A2 (solute carrier family 26 member 2): atelosteogenesis type II (OMIM:256050, 1/1)
- PLCB3 (phospholipase C beta 3): spondylometaphyseal dysplasia with corneal dystrophy (OMIM:618961, 2/2)
- ACP5 (acid phosphatase 5, tartrate resistant): Spondyloenchondrodysplasia with immune dysregulation (OMIM:607944, 2/4)
- EXTL3 (exostosin like glycosyltransferase 3): Skeletal dysplasia-T-cell immunodeficiency-developmental delay syndrome (ORPHA:508533, occasional); immunoskeletal dysplasia with neurodevelopmental abnormalities (OMIM:617425, 3/3)
- TMEM53 (transmembrane protein 53): craniotubular dysplasia, Ikegawa type (OMIM:619727, 1/5)
- TRPV4 (transient receptor potential cation channel subfamily V member 4): Spondylometaphyseal dysplasia, Kozlowski type (ORPHA:93314, occasional)
